PMC3146511__F6
Homo sapiens, Harmonizome dataset PFOCR Pathway Figure Associations 2023

Expression and Functional Roles of Angiopoietin-2 in Skeletal Muscles (Pathway Figure Optical Character Recognition, )

Study: PMC3146511
Link: https://pfocr.wikipathways.org/figures/PMC3146511__F6.html
Set type: pathway

Genes (19):
IL6, CDK1, RRM2, CENPA, UBE2C, NFATC3, NDC80, MCM10, APC, MYB, LMNB1, KIF11, KIF2C, DLGAP5, SPC25, LARP1B, CCNE2, NUF2, CDC45
